positive regulation of protein acetylation
Rattus norvegicus, Gene Ontology annotations

Any process that activates or increases the frequency, rate or extent of protein acetylation.

Identifier: GO:1901985
Synonyms: positive regulation of protein amino acid acetylation; up regulation of protein acetylation; up regulation of protein amino acid acetylation; up-regulation of protein acetylation; up-regulation of protein amino acid acetylation; upregulation of protein acetylation
Parent terms: is a positive regulation of protein modification process; is a regulation of protein acetylation
Regulates: positively regulates protein acetylation
Aspect: biological process
Evidence codes: ISS sequence or structural similarity

Genes annotated directly (2):
- Cep295 (centrosomal protein 295): involved in, ISS
- Bmal1 (basic helix-loop-helix ARNT like 1): involved in, ISS
